Ornithine degradation
Rattus norvegicus, PANTHER Pathway, Enrichment Map gene sets

Identifier: P02758
Note: members projected from human orthologs

Genes (2):
Azin1, Odc1
